Disease: glycogen storage disease III
Species: Danio rerio
Database: Alliance of Genome Resources disease annotations
Description: A glycogen storage disease that is characterized by an accumulation of abnormal glycogen with short outer chains and that has material basis in homozygous or compound heterozygous mutation in the AGL gene, which encodes the glycogen debrancher enzyme, on chromosome 1p21.
Identifier: DOID:2748
Synonyms: amylo-1,6-glucosidase deficiencies; Amylo 1,6 Glucosidase Deficiency; Cori's Disease; Cori Disease; Coris Disease; Debrancher deficiencies
Parent terms: is a autosomal recessive disease; is a glycogen storage disease
Evidence codes: IEA electronic annotation

Associated genes (2):
- agla (amylo-alpha-1,6-glucosidase and 4-alpha-glucanotransferase a): implicated via orthology, IEA based on AGL (Hsa), Agl (Mmu); IEA based on AGL (Hsa)
- aglb (amylo-alpha-1,6-glucosidase and 4-alpha-glucanotransferase b): implicated via orthology, IEA based on AGL (Hsa), Agl (Mmu); IEA based on AGL (Hsa)
